tetrahydrofolate metabolic process (GO:0046653)
Caenorhabditis elegans, WormEnrichr library Coexpression Predicted GO Biological Process 2018

Set type: genes predicted for the term from their co-expression with genes already linked to it

Genes (179):
did-2, arx-5, his-71, Y116A8C.30, snr-6, mrpl-55, coq-3, rer-1, tppp-1, pbs-4, JC8.4, ndab-1, Y48A6B.3, flwr-1, fis-2, isp-1, F37F2.2, immp-1, F13D11.3, ife-2, ntl-2.1, gstk-2, R10E4.9, vps-28, cox-7C,
znf-593, sec-61.G, fkb-2, F45H10.2, hadb-1, ubl-5, serp-1.2, lmtr-2, dif-1, tomm-20, lsm-3, mxl-2, Y57E12AL.6, Y39B6A.3, atp-5, timm-23, T27E9.2, W04C9.2, mev-1, rab-19, cox-5A, dad-1, cnc-2, snu-13, mrps-24,
sec-61.B, cysl-2, Y57G11C.33, unc-108, tmed-4, mrps-18A, lsm-7, ned-8, R07E4.3, Y39B6A.34, rab-39, mrps-11, Y41E3.8, sod-1, tram-1, ctl-1, copz-1, asg-2, fndc-1, emre-1, F40A3.3, T13F2.2, Y62E10A.13, cex-2, phip-1,
mlc-5, asna-1, F42F12.4, skr-3, garr-1, lgg-3, cuc-1, ced-10, Y74C10AL.2, rsp-4, spcs-2, cox-6A, pas-6, lsm-6, Y54G2A.18, F49C12.11, ubc-16, R12E2.13, tac-1, rpl-34, snr-5, spp-1, ndub-3, rnp-4, mtl-2,
eif-6, rpb-7, sftb-6, otub-1, cox-4, rpl-38, mrpl-20, gtf-2A2, rsl-24D1, ral-1, ZK512.4, cfim-1, asg-1, dlc-1, Y82E9BR.3, snr-1, tli-1, mlc-4, ddp-1, dph-3, sdhd-1, pph-6, cysl-1, agt-1, vps-2,
cyn-3, C47G2.3, F53E10.6, cup-2, trx-4, emc-6, atp-3, taf-13, ndua-7, mag-1, cyn-13, M02B7.2, ubc-18, F29A7.6, romo-1, cyc-2.1, arx-7, snr-3, iscu-1, Y82E9BR.14, W09G3.8, F58F12.1, srdf-2.2, C01A2.4, prdx-6,
har-1, nduv-2, nxt-1, nduf-6, nape-1, vha-1, lgg-1, mai-2, lsm-4, arch-1, tin-13, snr-4, lsm-5, C14B9.10, tin-9.1, tin-10, hsb-1, cox-17, ZK550.6, sid-5, F56B3.11, F44E2.6, rpc-11, snrp-3, mrps-16,
csc-1, nlp-2, dpy-30, F35H10.5
